Set: Bothnia retinal dystrophy ORPHA:85128
Species: Homo sapiens
Database: Enrichr library Orphanet Augmented 2021
Set type: genes associated with a disease
Resource: http://www.orphadata.org/

Genes (100):
ADCY2 ALK AMER2 AQP4 ATP1B2 ATP2B2 B3GAT1 BAALC CA10 CACNG3 CAMK2A CNTN2 COL20A1 CPNE6 CRB1 CTNNA2 CTXND1 DCT DIPK1C DLGAP1 FABP7 FAM135B GABRA1 GABRG2 GAS7
GFAP GPM6B GPR37L1 GRIA2 GRIA4 GRIK1 H1-9P HCN1 HEPN1 HHATL HTR5A IGSF11 KCNA2 KCNC2 KCNJ10 KCNJ9 LGI3 LHFPL3 LIX1 LRIT1 LSAMP MIR9-1HG MMD2 MOG MT3
NIM1K NPVF NR2E1 NSG2 NTSR2 OPCML OPN1LW PCDH15 PLEKHB1 PLP1 PMP2 PPP2R2B PTPRZ1 RBP3 RCVRN RFX4 RGR RGS8 RHO RLBP1 RS1 RXRG S100B SCN1A SCRG1
SEPTIN4 SEZ6 SLC17A7 SLC1A2 SLC24A2 SLC24A5 SLC39A12 SLCO1C1 SLITRK2 SORCS1 SOX10 ST8SIA1 STMN4 SV2B SYNPR SYP TCEAL6 TF TMPRSS5 TNR TRPM1 TRPM3 TTYH1 VSTM2B VXN
